Organism: Homo sapiens
Source: miEAA, GO Annotations indirect mature

microRNAs (8):
- hsa-miR-215-5p
- hsa-miR-377-3p
- hsa-miR-191-5p
- hsa-miR-192-5p
- hsa-miR-181a-5p
- hsa-miR-183-5p
- hsa-miR-487a-3p
- hsa-miR-124-3p

microRNA set: cellular response to interleukin-8 (GO:0098759)
